Scherffelia dubia: curated Gene Ontology annotations
Source: UniProt-GOA
Evidence codes: ISS sequence or structural similarity

ATP hydrolysis activity (molecular function, GO:0016887)
- O65314 (Actin): enables, ISS
